Gene set: visceral motor neuron differentiation
Species: Homo sapiens
Database: Harmonizome dataset GO Biological Process Annotations 2023
Description: The process in which neuroepithelial cells in the neural tube acquire specialized structural and/or functional features of visceral motor neurons. Visceral motor neurons innervate glandular targets and are responsible for transmission of motor impulses from the brain to the periphery. Differentiation includes the processes involved in commitment of a cell to a specific fate. (Gene Ontology, GO_0021524)
Link: http://amigo.geneontology.org/amigo/term/GO_0021524
Set type: biological process
Association: gene-biological process associations from curated gene annotations
Measurement: association by literature curation

Genes (1):
- TBX20 (T-box transcription factor 20)
